GO term: negative regulation of fibroblast proliferation
Species: Mus musculus
Database: Gene Ontology annotations
Description: Any process that stops, prevents, or reduces the frequency, rate or extent of multiplication or reproduction of fibroblast cells.
Identifier: GO:0048147
Synonyms: down regulation of fibroblast proliferation; down-regulation of fibroblast proliferation; downregulation of fibroblast proliferation
Parent terms: is a negative regulation of cell population proliferation; is a regulation of fibroblast proliferation
Regulates: negatively regulates fibroblast proliferation
Child terms with annotated genes: negative regulation of hepatic stellate cell proliferation (2); negative regulation of pancreatic stellate cell proliferation (1)
Aspect: biological process
Evidence codes: IDA direct assay; IEA electronic annotation; IEP expression pattern; IGI genetic interaction; IMP mutant phenotype; ISO sequence orthology; ISS sequence or structural similarity

Genes annotated directly (21):
- Sod2 (superoxide dismutase 2, mitochondrial): acts upstream of or within, IDA PMID:18218638
- Morc3 (microrchidia 3): acts upstream of or within, ISO PMID:17332504
- Bax (BCL2-associated X protein): acts upstream of or within, IMP PMID:12952892
- Nf1 (neurofibromin 1): involved in, IMP PMID:20154697
- Trp53 (transformation related protein 53): acts upstream of or within, IMP PMID:12952892; IMP (negatively regulates fibroblast proliferation) PMID:17332504 | involved in, IEA; ISO
- Dab2ip (disabled 2 interacting protein): involved in, IMP PMID:20154697
- C1ql4 (complement component 1, q subcomponent-like 4): acts upstream of or within, IDA (negatively regulates fibroblast proliferation) PMID:23449976
- Med31 (mediator complex subunit 31): acts upstream of or within, IMP PMID:20347762
- Pmaip1 (phorbol-12-myristate-13-acetate-induced protein 1): acts upstream of or within, IMP PMID:12952892
- Trim32 (tripartite motif-containing 32): involved in, IEP PMID:19269368
- B4galt7 (beta-1,4-galactosyltransferase 7): involved in, ISS; IEA; ISO
- Pawr (pro-apoptotic WT1 regulator): involved in, IMP (occurs in fibroblast of cardiac tissue) PMID:25472717
- Ifi30 (interferon gamma inducible protein 30): acts upstream of or within, IMP PMID:18218638
- Lta (lymphotoxin A): involved in, ISO; IEA
- Gstp1 (glutathione S-transferase, pi 1): involved in, IMP PMID:11408560
- Nupr1 (nuclear protein transcription regulator 1): acts upstream of or within, IMP (negatively regulates fibroblast proliferation) PMID:11896600
- Nlrc3 (NLR family, CARD domain containing 3): involved in, IMP PMID:27951586
- Ski (ski proto-oncogene): acts upstream of or within, IMP (negatively regulates fibroblast proliferation) PMID:11781823
- Trp53inp1 (transformation related protein 53 inducible nuclear protein 1): involved in, IMP (part of response to transforming growth factor beta; results in division of fibroblast of cardiac tissue) PMID:26589288
- Dach1 (dachshund family transcription factor 1): acts upstream of or within, IDA PMID:17182846; IGI with Jun PMID:17182846
- Fbxo4 (F-box protein 4): acts upstream of or within, IMP PMID:21911473

Genes annotated directly: involved in, ISO (10):
Lzts2, Myc, Tsc2, Fth1, Ifng, Mmp9, Med25, Agtr2, Cd300a, Pex2

Genes annotated directly: involved in, IEA; ISO (4):
Cdc73 Emd Parp10 Sfrp1

Further genes annotated to more specific terms (3):
Kcnn4 Pparg Socs1
